lovastatin
Homo sapiens, DSigDB

Evidence: PubChem bioassay activity

Targets (18):
- NFE2L2 (NFE2 like bZIP transcription factor 2): Ratio Potency (uM) 30.4821 uM
- IDH1 (isocitrate dehydrogenase (NADP(+)) 1): Potency 7.3078 uM; Potency 18.3564 uM
- GAPDH (glyceraldehyde-3-phosphate dehydrogenase)
- NR3C1 (nuclear receptor subfamily 3 group C member 1): Potency 21.3138 uM
- STK33 (serine/threonine kinase 33)
- MDM2 (MDM2 proto-oncogene)
- CYP19A1 (cytochrome P450 family 19 subfamily A member 1): Potency 11.8832 uM; Potency 27.1672 uM; Potency 34.859 uM
- VDR (vitamin D receptor): Potency 50.1187 uM
- EHMT2 (euchromatic histone lysine methyltransferase 2): Potency 15.8489 uM
- SMN2 (survival of motor neuron 2, centromeric): Potency 15.8489 uM
- MDM4 (MDM4 regulator of p53)
- AR (androgen receptor): Ratio Potency (uM) 5.26203 uM
- TDP1 (tyrosyl-DNA phosphodiesterase 1): Potency 11.8856 uM; Potency 13.3359 uM; Potency 20.5962 uM; Potency 25.929 uM
- ABCB1 (ATP binding cassette subfamily B member 1)
- SMARCA2 (SWI/SNF related BAF chromatin remodeling complex subunit ATPase 2)
- NR0B1 (nuclear receptor subfamily 0 group B member 1)
- NR1I2 (nuclear receptor subfamily 1 group I member 2): Potency 31.6228 uM
- CYP3A4 (cytochrome P450 family 3 subfamily A member 4): Potency 10.0 uM
